Organism: Homo sapiens
Source: miEAA, miRTarBase mature

microRNAs (16):
- hsa-miR-4266
- hsa-miR-215-5p
- hsa-miR-383-3p
- hsa-miR-4779
- hsa-miR-192-5p
- hsa-miR-20a-5p
- hsa-miR-651-5p
- hsa-miR-17-5p
- hsa-miR-3178
- hsa-miR-26b-5p
- hsa-miR-4486
- hsa-miR-4695-5p
- hsa-miR-7977
- hsa-miR-5693
- hsa-miR-24-3p
- hsa-miR-4284

microRNA set: STIL
